Organism: Homo sapiens
Source: ChEA3 tissue library, ovary
Content: genes co-expressed with the factor in samples of this tissue

Co-expressed genes (300):
ATP6V0A2 ANKS3 TMEM119 ACTG1P10 ZNF135 PNKDP1 PDGFRB CRB2 ADAMTS10 WASH3P LRRC43 GNB1L RP11-420J11.1 PRSS46P RP5-827A12.2 DNM1P34 AC002543.2 KLHL25 EPHB3 EFS CILP2 RGMA ARMC5 EIF4BP9 RP11-831F12.3
IGSF9B RP11-248J23.7 TSC2 GRIK5 RP11-54I5.1 AARS2 TEPSIN SCIMP CRY2 NOTCH4 UNGP1 AF196972.4 EEF1GP6 JKAMPP1 MTND6P18 PRELID1P2 OR4A45P MRPS17P1 IGLV3-32 MIER2 RP11-561N12.8 ROR2 RP11-452D2.1 LIMS2 SNED1
PALD1 SEZ6L MMEL1 SLC37A2 RP3-467N11.2 AL772307.1 GLULP4 GLIS2 PLXNB1 POLR2A HMBOX1 KCTD9P2 RPS10P16 PKD1P1 PRDM11 NOTCH3 GAS1 NPM1P38 KCNJ15 RP11-537I16.2 CTB-75G16.1 SLC13A4 INTS6P1 LINGO1 DNASE1
MPIG6B AP1M1 VWF SFTPA2 TRIM46 LLGL1 YBX2P1 YPEL5P2 NEURL4 SH2D3A CLEC4D GAL3ST2 OR10V3P AC090453.1 RP3-323K23.3 CCDC140 RP11-123J14.4 ADGRA2 KCNA1 PTPN23 CCDC61 VASN OR10J6P PTPN2P1 POM121L10P
FOXO3B WDR90 TNRC18 PCDHGA8 ZDHHC8BP EHMT1 SIGLEC18P STAG3L3 EMILIN3 RHBDF2 MCOLN1 ASS1P2 WDR24 FAM131A ZBTB12 NOD1 CTB-162E12.1 RP11-468E2.6 RP11-667K14.8 TRIL JRK PKD1P6 MYL3 RP11-347C18.4 ALDH16A1
CASKIN2 CD248 CHTF18 RABEP2 GPRC5B ZNF517 AC018804.6 TMEM108 CNTN2 TBC1D24 MOB2 OPN1MW2 ASPA HDAC5 FBN3 TRAPPC5 RBPJL CCDC78 CTBP2P8 TLE5 INTS1 MXRA5Y ZNF703 SLC22A23 RP5-875O13.7
IFT140 TSPAN9 FUZ OPN1LW GS1-164F24.1 TRO CPXM1 SAMD11 JMJD7-PLA2G4B ELOA3P CDC5L H4C1 TANGO2 LRPAP1 TTYH3 LTBP3 PDPK2P ARHGEF15 ADAMTS2 CTC1 SOX12 IRF2BPL LAIR1 FLRT1 TIGD5
RP11-486G15.1 PCDHB17P OBSCN LCN12 S1PR3 GRM4 TELO2 FAAP100 PCSK7 NXN SSPOP E4F1 LRRC47 RP11-1212A22.1 ASB9P1 NRXN2 PPP2R3B GATD1 RP11-75L1.2 FOXP4 LIPF ZXDC PHLDB1 ARHGEF17 RP13-395E19.2
ZNF671 RP11-713C19.2 MAU2 PLA2G6 KCP ABHD16B RPL23AP23 EIF4EP3 TNS2 KCNH2 CASTOR2 NPHP4 TMEM8B AHDC1 SYNGAP1 CSPG4P13 PCED1A CYBC1 ISLR MED16 WTIP ADAM33 TRRAP MUM1 EFEMP2
PSMG4 ASPNAT ZSWIM1 B4GALNT4 KLHL22 MEGF6 PTPRS QPCTL LRRTM1 GPR79P COL16A1 BTBD19 RPL7P12 PCDHA2 AP2A2 RP4-591B8.2 DNAAF5 UBAP1L NCOR2 ZNF713 SARM1 JMJD4 ZIM3 RAD9A MECP2
FKRP RP11-1023L17.2 AL023875.1 PIGL AC005752.10 ANAPC5 MIB2 PPIAP7 FMNL3 RAB11B P2RX5-TAX1BP3 RP11-152F13.13 KDM2B RGL4 SPSB3 CACNG3 USP17L8 CSKMT RP11-335G20.7 ZNF497 ZNF425 DOP1B PASK THAP12P7 SLC2A10
HYAL2 FOXK1 DMWD SNHG33 XAB2 H4C9 GBGT1 KRT8P49 FAAP20 RPL15P3 PCDHB12 ISYNA1 RRN3P3 CREBBP GJA9 RP11-34P1.1 PROCA1 H3C12 PLXND1 IGSF9 TNK2 ZNF618 CTBP1 RPTOR RP11-307N16.6

Transcription factor: ZNF500 (zinc finger protein 500)
